Abdominal colic
Homo sapiens, Human Phenotype Ontology gene annotations

A type of abdominal pain that comes and goes in waves, most often starting and ending suddenly and being of severe intensity.

Identifier: HP:0011848
Parent terms: is a Abdominal pain

Genes with this phenotype in their diseases (5):
- ALAD (aminolevulinate dehydratase): porphyria due to ALA dehydratase deficiency (OMIM:612740)
- SI (sucrase-isomaltase): Congenital sucrase-isomaltase deficiency (ORPHA:35122, occasional)
- ABCB4 (ATP binding cassette subfamily B member 4): Low phospholipid-associated cholelithiasis (ORPHA:69663, very frequent)
- DGAT1 (diacylglycerol O-acyltransferase 1): congenital diarrhea 7 with exudative enteropathy (OMIM:615863, 2/2)
- APRT (adenine phosphoribosyltransferase): Adenine phosphoribosyltransferase deficiency (ORPHA:976, occasional)
